Organism: Caenorhabditis elegans
Source: Gene Ontology annotations
Aspect: cellular component
Evidence codes: IBA biological aspect of ancestor

Genes annotated directly (2):
- cee-1 (Get4 family protein): part of, IBA
- ZK688.5 (Ubiquitin-like domain-containing protein): part of, IBA

GO term: BAT3 complex
A protein complex found in mammals that transfers tail-anchored (TA) proteins from SGTA to GET3 (ASNA1/TRC4) for targeting to the endoplasmic reticulum membrane. Also chaperones polypeptides from the endoplasmic reticulum retrotranslocation machinery to the proteasome, maintaining the solubility of substrates to improve ER-associated protein degradation (ERAD). Consists of BAG6 (BAT3) and its cofactors GET4 (TRC35) and UBL4A.
Identifier: GO:0071818
Synonyms: Bag6 complex; BAG6-UBL4A-TRC35 complex
Parent terms: is a ER membrane insertion complex
